Lithocholic acid
Homo sapiens, Harmonizome dataset HMDB Metabolites of Enzymes

A monohydroxy-5beta-cholanic acid with a alpha-hydroxy substituent at position 3. It is a bile acid obtained from chenodeoxycholic acid by bacterial action. (Chemical Entities of Biological Interest Ontology, CHEBI_16325)

Link: http://www.hmdb.ca/metabolites/HMDB00761
Set type: metabolite
Association: protein-metabolite associations by manual literature curation
Measurement: association by literature curation

Genes (13):
- ABCB11 (ATP binding cassette subfamily B member 11)
- ABCC3 (ATP binding cassette subfamily C member 3)
- AKR1C1 (aldo-keto reductase family 1 member C1)
- AKR1C2 (aldo-keto reductase family 1 member C2)
- CYP3A4 (cytochrome P450 family 3 subfamily A member 4)
- FABP6 (fatty acid binding protein 6)
- NR1H4 (nuclear receptor subfamily 1 group H member 4)
- SLC10A1 (solute carrier family 10 member 1)
- SLC10A2 (solute carrier family 10 member 2)
- SLCO1A2 (solute carrier organic anion transporter family member 1A2)
- SLCO1B1 (solute carrier organic anion transporter family member 1B1)
- SLCO1B3 (solute carrier organic anion transporter family member 1B3)
- SLCO4A1 (solute carrier organic anion transporter family member 4A1)
